lesser
Homo sapiens, Harmonizome dataset GeneRIF Biological Term Annotations

Set type: biological term
Association: gene-biological term associations from literature-supported statements describing functions of genes
Measurement: association by literature curation

Genes (177):
ABCD2, ACAN, ACE2, ACTA1, ADAM10, ADAM19, ADAM9, ADIPOQ, AGTR1, ALB, ALPL, ANO1, ANXA1, ANXA4, APCS, APOA5, APOB, APOBEC3F, APOE, APOH, APP, AQP1, ARMS2, ATXN3, BAX,
BDKRB2, BIRC3, BMP2, BRCA1, BRCA2, BST2, CASP1, CBFA2T3, CD46, CD55, CD59, CD79B, CDH1, CDKN2A, CDX2, CFH, CNR1, COL6A5, COL6A6, CRB1, CRTC2, CSF1R, CSTB, CTAG1B, CTNNB1,
CTSG, CTSL, CXCL2, CXCL8, CYP2B6, CYP2C19, CYP2D6, CYP3A4, CYP4F11, CYP4F12, CYP4F2, CYP4F3, DNMT3B, DRD4, ERBB2, ERCC1, ERCC2, EZR, F3, F7, FCGR2B, FLT1, FMR1, FOSL1, FOXP3,
GATA4, GDF5, GDI1, GH1, GHRL, GIPR, GLUD2, GSS, GUCY2D, GYPC, GZMB, H2AX, HGF, HLA-B, HLA-C, HNF1B, HSD17B1, HSPG2, HTR2A, IGF2, IL15, IL17A, IL18, IL1B, IL2,
IL20, IL22, IL6, ITGAV, ITGB3, JUN, KISS1, KL, KLF4, KRAS, LDLR, LGMN, LOXL1, MAGEA4, MAPK1, MAPK14, MGAT2, MMP28, MTHFR, MYD88, MYOCD, NES, NF2, NOD2, NOS3,
NPY, NR4A1, NRP1, OSM, PDGFRB, PIK3CA, PLD1, PLK2, POLRMT, PRF1, PTGDR, PTGER2, PTGER3, PTGER4, PTGS1, PTGS2, PTX3, RGS1, RPS10, S100B, SEMA3A, SGK1, SIX1, SLC11A2, SLC1A6,
SLC22A4, SLC22A5, SLC25A17, SLC2A1, SLC2A3, SLC40A1, SLC6A3, SLC6A4, SLCO1B1, SLCO1B3, SNCA, SNCB, SOCS3, SOST, TBXA2R, TECTA, TFAM, TGFBR1, TNF, TNFSF15, TOP1, TOP2A, TP53, TRPM3, TYMP,
UCN, VEGFA
